Organism: Saccharomyces cerevisiae S288C
Source: Saccharomyces Genome Database phenotype annotations

Genes whose perturbation gives this phenotype (7):
- GCN4 (amino acid starvation-responsive transcription factor GCN4): null, classical genetics, induction of ARG1 mRNA is reduced in the null mutant upon MMS treatment, assayed using RT-qPCR; simi PMID:39566505
- GCN2 (serine/threonine-protein kinase GCN2): null, classical genetics, induction of ARG1 mRNA is reduced in the null mutant upon MMS treatment, assayed using RT-qPCR; simi PMID:39566505
- RPN4 (stress-regulated transcription factor RPN4): null, classical genetics, abolishes the up-regulation of BLM10 mRNA seen in log phase wt cells after treatment with DNA alkyla PMID:32861419
- POP2 (CCR4-NOT core DEDD family RNase subunit POP2): null, classical genetics PMID:16275785
- MBF1 (multiprotein-bridging factor 1): null, classical genetics, decreased induction of ARG1 mRNA in a mutant impaired in binding to collided ribosomes upon MMS trea PMID:39566505; null, classical genetics, induction of ARG1 mRNA is reduced in the null mutant upon MMS treatment, assayed using RT-qPCR; simi PMID:39566505
- MOT2 (CCR4-NOT core ubiquitin-protein ligase subunit MOT2): null, classical genetics PMID:16275785
- RAD9 (chromatin-binding protein RAD9): null, classical genetics PMID:16199065

Phenotype: RNA accumulation: decreased (methyl methanesulfonate)
Parent terms: is a RNA accumulation: decreased
